# neuron migration (GO:0001764)

Organism: Homo sapiens
Source: miEAA, GO Annotations indirect mature

microRNAs (795):
hsa-miR-450a-1-3p, hsa-miR-181d-5p, hsa-miR-3655, hsa-miR-6086, hsa-miR-221-3p, hsa-miR-92b-3p, hsa-miR-4273, hsa-miR-133a-3p, hsa-miR-6506-5p, hsa-miR-302b-3p, hsa-miR-500b-3p, hsa-miR-198, hsa-miR-548ad-5p, hsa-miR-766-5p, hsa-miR-4680-3p, hsa-miR-149-3p, hsa-miR-3606-3p, hsa-miR-6879-5p, hsa-miR-526b-5p, hsa-miR-27a-3p, hsa-miR-302a-3p, hsa-miR-378j, hsa-miR-99a-3p, hsa-miR-3120-3p, hsa-miR-423-3p,
hsa-miR-8077, hsa-miR-26b-5p, hsa-miR-4478, hsa-miR-338-5p, hsa-miR-555, hsa-miR-516b-3p, hsa-miR-4719, hsa-miR-4668-3p, hsa-miR-4999-5p, hsa-miR-630, hsa-miR-23b-3p, hsa-miR-219a-2-3p, hsa-miR-3928-3p, hsa-miR-1226-5p, hsa-miR-1248, hsa-miR-4500, hsa-miR-3189-5p, hsa-miR-183-3p, hsa-miR-7854-3p, hsa-miR-6742-3p, hsa-miR-4725-3p, hsa-miR-1253, hsa-miR-4262, hsa-miR-196b-5p, hsa-miR-578,
hsa-miR-8485, hsa-miR-486-3p, hsa-miR-590-3p, hsa-miR-520d-3p, hsa-miR-6809-5p, hsa-miR-6133, hsa-miR-300, hsa-miR-1303, hsa-miR-1909-3p, hsa-miR-766-3p, hsa-miR-655-3p, hsa-miR-6071, hsa-miR-6515-5p, hsa-miR-498-5p, hsa-miR-6890-3p, hsa-miR-6747-3p, hsa-miR-222-5p, hsa-miR-4763-3p, hsa-miR-500b-5p, hsa-miR-149-5p, hsa-miR-4714-5p, hsa-miR-6727-3p, hsa-miR-6743-5p, hsa-miR-3529-3p, hsa-miR-4662a-5p,
hsa-miR-4684-5p, hsa-miR-425-3p, hsa-miR-4784, hsa-miR-4436b-3p, hsa-miR-4690-5p, hsa-miR-548j-5p, hsa-miR-3688-3p, hsa-miR-6865-3p, hsa-miR-2115-3p, hsa-miR-3202, hsa-miR-4777-3p, hsa-miR-3622b-3p, hsa-miR-25-5p, hsa-miR-520f-5p, hsa-miR-3689b-3p, hsa-miR-3934-3p, hsa-miR-100-5p, hsa-miR-3621, hsa-miR-548ap-3p, hsa-miR-335-3p, hsa-miR-6885-3p, hsa-miR-142-5p, hsa-miR-383-3p, hsa-miR-6765-5p, hsa-miR-6738-3p,
hsa-miR-548x-3p, hsa-miR-6826-3p, hsa-miR-138-5p, hsa-miR-367-3p, hsa-miR-548c-3p, hsa-miR-206, hsa-let-7a-5p, hsa-miR-7109-3p, hsa-miR-1976, hsa-miR-328-3p, hsa-miR-512-3p, hsa-miR-761, hsa-miR-548n, hsa-miR-1207-5p, hsa-miR-7106-5p, hsa-let-7f-5p, hsa-miR-4796-3p, hsa-miR-196a-5p, hsa-miR-328-5p, hsa-miR-1276, hsa-miR-548aq-3p, hsa-miR-3934-5p, hsa-miR-222-3p, hsa-miR-6793-3p, hsa-miR-581,
hsa-miR-26b-3p, hsa-miR-548ak, hsa-miR-1-5p, hsa-miR-4711-3p, hsa-miR-371b-5p, hsa-miR-8084, hsa-miR-3688-5p, hsa-miR-302c-3p, hsa-miR-548ac, hsa-miR-26a-5p, hsa-miR-5583-3p, hsa-miR-548aj-3p, hsa-miR-3140-5p, hsa-miR-6079, hsa-miR-4324, hsa-miR-3194-3p, hsa-miR-548v, hsa-miR-3675-3p, hsa-miR-3197, hsa-miR-7159-3p, hsa-miR-6814-5p, hsa-miR-6134, hsa-miR-1225-5p, hsa-miR-4524b-3p, hsa-miR-432-5p,
hsa-miR-20b-5p, hsa-miR-1911-3p, hsa-miR-377-5p, hsa-miR-877-5p, hsa-miR-3166, hsa-miR-8081, hsa-miR-361-5p, hsa-miR-660-3p, hsa-miR-513a-3p, hsa-miR-744-5p, hsa-miR-6507-5p, hsa-miR-5689, hsa-miR-4668-5p, hsa-miR-4537, hsa-let-7b-5p, hsa-miR-27b-3p, hsa-miR-99b-3p, hsa-miR-6807-3p, hsa-miR-372-3p, hsa-miR-6754-5p, hsa-miR-8063, hsa-miR-4271, hsa-miR-4316, hsa-miR-1321, hsa-miR-4433a-3p,
hsa-miR-6848-5p, hsa-miR-4711-5p, hsa-miR-6763-5p, hsa-miR-452-3p, hsa-miR-6849-3p, hsa-miR-365a-3p, hsa-miR-3190-5p, hsa-miR-3678-3p, hsa-miR-1184, hsa-miR-499a-3p, hsa-miR-3616-5p, hsa-miR-4727-5p, hsa-miR-607, hsa-miR-20a-5p, hsa-miR-1180-3p, hsa-miR-6504-3p, hsa-miR-548as-5p, hsa-miR-3622b-5p, hsa-miR-3686, hsa-miR-939-5p, hsa-miR-708-5p, hsa-miR-219a-1-3p, hsa-miR-16-5p, hsa-miR-7151-3p, hsa-let-7g-5p,
hsa-miR-4638-5p, hsa-miR-548s, hsa-miR-223-3p, hsa-miR-548b-5p, hsa-miR-548a-5p, hsa-miR-4728-5p, hsa-miR-136-5p, hsa-miR-186-5p, hsa-miR-3652, hsa-miR-548am-3p, hsa-miR-1249-5p, hsa-miR-130a-3p, hsa-miR-8079, hsa-miR-29b-2-5p, hsa-miR-4540, hsa-miR-6513-5p, hsa-miR-4696, hsa-miR-503-5p, hsa-miR-6758-3p, hsa-miR-6847-5p, hsa-miR-519b-3p, hsa-miR-199b-3p, hsa-miR-3689d, hsa-miR-5697, hsa-miR-4485-5p,
hsa-miR-520b-3p, hsa-miR-519a-3p, hsa-miR-5193, hsa-miR-6817-5p, hsa-miR-6804-5p, hsa-miR-4294, hsa-miR-583, hsa-miR-6767-5p, hsa-miR-6732-3p, hsa-miR-17-3p, hsa-miR-558, hsa-miR-3666, hsa-miR-3925-3p, hsa-miR-301a-3p, hsa-miR-1343-3p, hsa-miR-561-5p, hsa-miR-6756-5p, hsa-miR-513a-5p, hsa-miR-4482-3p, hsa-miR-193b-3p, hsa-miR-4421, hsa-miR-6073, hsa-miR-4795-5p, hsa-miR-4706, hsa-miR-1224-3p,
hsa-miR-192-5p, hsa-miR-5692b, hsa-miR-519c-3p, hsa-miR-1255b-2-3p, hsa-miR-3173-3p, hsa-miR-6731-5p, hsa-miR-5571-5p, hsa-miR-1260a, hsa-miR-651-3p, hsa-miR-640, hsa-miR-6738-5p, hsa-miR-7112-3p, hsa-miR-548ae-3p, hsa-miR-889-3p, hsa-miR-4301, hsa-miR-6856-5p, hsa-miR-24-1-5p, hsa-miR-194-5p, hsa-miR-6796-3p, hsa-miR-342-5p, hsa-miR-4632-5p, hsa-miR-571, hsa-miR-154-3p, hsa-miR-520e-3p, hsa-miR-1343-5p,
hsa-miR-4474-3p, hsa-miR-3665, hsa-miR-7843-5p, hsa-miR-4295, hsa-miR-371a-5p, hsa-miR-4291, hsa-miR-6761-5p, hsa-miR-4489, hsa-miR-4782-5p, hsa-miR-298, hsa-miR-3185, hsa-miR-5001-3p, hsa-miR-3664-3p, hsa-miR-378a-5p, hsa-miR-106b-5p, hsa-miR-369-3p, hsa-miR-6884-5p, hsa-miR-4434, hsa-miR-6778-3p, hsa-miR-6124, hsa-miR-4736, hsa-miR-6781-3p, hsa-miR-8064, hsa-miR-6766-5p, hsa-miR-3613-3p,
hsa-miR-548e-5p, hsa-miR-548h-5p, hsa-miR-6758-5p, hsa-miR-18a-3p, hsa-miR-7157-5p, hsa-miR-3140-3p, hsa-miR-3937, hsa-miR-552-5p, hsa-miR-624-3p, hsa-miR-4310, hsa-miR-6810-5p, hsa-miR-8055, hsa-miR-1245a, hsa-miR-4451, hsa-miR-4284, hsa-miR-146a-5p, hsa-miR-4758-3p, hsa-miR-132-3p, hsa-miR-10b-5p, hsa-miR-363-3p, hsa-miR-548d-5p, hsa-miR-6788-5p, hsa-miR-5003-3p, hsa-miR-6779-5p, hsa-miR-4722-5p,
hsa-miR-3913-5p, hsa-miR-3619-5p, hsa-miR-375-3p, hsa-miR-7515, hsa-miR-6891-5p, hsa-miR-548t-3p, hsa-miR-197-3p, hsa-miR-200c-3p, hsa-miR-1250-3p, hsa-miR-5195-5p, hsa-miR-338-3p, hsa-miR-548p, hsa-miR-4646-3p, hsa-miR-4505, hsa-miR-6769b-3p, hsa-miR-526b-3p, hsa-miR-19b-3p, hsa-miR-7150, hsa-miR-544b, hsa-miR-98-5p, hsa-miR-3151-3p, hsa-miR-4760-3p, hsa-miR-562, hsa-miR-574-5p, hsa-miR-548w,
hsa-miR-484, hsa-miR-3915, hsa-miR-381-3p, hsa-miR-548t-5p, hsa-miR-4779, hsa-miR-296-3p, hsa-miR-6510-5p, hsa-miR-101-3p, hsa-miR-135b-5p, hsa-miR-3609, hsa-miR-4667-3p, hsa-miR-365b-3p, hsa-miR-6770-5p, hsa-miR-92a-1-5p, hsa-miR-214-3p, hsa-miR-542-3p, hsa-miR-1913, hsa-miR-185-5p, hsa-miR-19a-3p, hsa-miR-6838-3p, hsa-miR-3929, hsa-miR-559, hsa-miR-183-5p, hsa-miR-6499-3p, hsa-miR-548ah-5p,
hsa-miR-636, hsa-miR-5011-5p, hsa-miR-616-3p, hsa-miR-545-3p, hsa-miR-374b-5p, hsa-miR-301b-3p, hsa-miR-5699-3p, hsa-miR-548f-3p, hsa-miR-7151-5p, hsa-miR-4458, hsa-miR-1470, hsa-miR-4272, hsa-miR-3152-3p, hsa-miR-21-5p, hsa-miR-7106-3p, hsa-miR-3183, hsa-miR-532-3p, hsa-miR-7977, hsa-miR-548i, hsa-miR-122-5p, hsa-miR-4670-3p, hsa-miR-6507-3p, hsa-miR-1257, hsa-miR-548a-3p, hsa-miR-516a-3p,
hsa-miR-9-5p, hsa-miR-891a-3p, hsa-miR-5186, hsa-let-7c-5p, hsa-miR-6873-5p, hsa-miR-146a-3p, hsa-miR-3139, hsa-miR-4720-3p, hsa-miR-4733-3p, hsa-miR-5010-3p, hsa-miR-4463, hsa-miR-641, hsa-miR-4688, hsa-miR-2355-3p, hsa-miR-224-3p, hsa-miR-6513-3p, hsa-miR-9-3p, hsa-miR-6746-5p, hsa-miR-221-5p, hsa-miR-3940-3p, hsa-miR-125a-3p, hsa-miR-6130, hsa-miR-2467-3p, hsa-miR-548h-3p, hsa-miR-522-3p,
hsa-miR-548ap-5p, hsa-miR-4270, hsa-miR-4786-5p, hsa-miR-501-5p, hsa-miR-8085, hsa-miR-548c-5p, hsa-miR-5691, hsa-miR-5692c, hsa-miR-548ar-3p, hsa-miR-4756-5p, hsa-miR-7162-3p, hsa-miR-6815-3p, hsa-miR-15a-5p, hsa-miR-24-3p, hsa-miR-6845-3p, hsa-miR-936, hsa-miR-7851-3p, hsa-miR-4530, hsa-miR-592, hsa-miR-5002-5p, hsa-miR-302d-3p, hsa-miR-30b-3p, hsa-miR-4644, hsa-miR-548j-3p, hsa-miR-580-5p,
hsa-miR-6127, hsa-miR-373-3p, hsa-miR-101-5p, hsa-miR-1294, hsa-miR-34a-5p, hsa-let-7i-5p, hsa-miR-3663-5p, hsa-miR-5093, hsa-miR-324-3p, hsa-miR-362-5p, hsa-miR-548az-3p, hsa-miR-939-3p, hsa-miR-6805-3p, hsa-miR-548as-3p, hsa-miR-429, hsa-miR-3689c, hsa-miR-5699-5p, hsa-miR-30c-5p, hsa-miR-676-3p, hsa-miR-329-3p, hsa-miR-5572, hsa-miR-765, hsa-miR-8062, hsa-miR-362-3p, hsa-miR-7974,
hsa-miR-6780b-3p, hsa-miR-6795-5p, hsa-let-7e-5p, hsa-miR-3122, hsa-miR-150-5p, hsa-miR-3926, hsa-miR-6842-3p, hsa-miR-4662a-3p, hsa-miR-128-3p, hsa-miR-543, hsa-miR-6760-5p, hsa-miR-573, hsa-miR-6741-3p, hsa-miR-6129, hsa-miR-548e-3p, hsa-miR-380-3p, hsa-miR-302e, hsa-miR-6823-5p, hsa-miR-5700, hsa-miR-6883-5p, hsa-miR-3927-3p, hsa-miR-924, hsa-miR-510-3p, hsa-miR-548bb-5p, hsa-miR-4769-3p,
hsa-miR-3184-5p, hsa-miR-4739, hsa-miR-6851-5p, hsa-miR-335-5p, hsa-miR-3671, hsa-miR-3124-3p, hsa-miR-548y, hsa-miR-151a-3p, hsa-miR-181a-5p, hsa-miR-7156-5p, hsa-miR-200b-3p, hsa-miR-1229-5p, hsa-miR-5194, hsa-miR-608, hsa-miR-152-3p, hsa-miR-3620-3p, hsa-miR-148a-3p, hsa-miR-758-3p, hsa-miR-4694-5p, hsa-miR-548ah-3p, hsa-miR-548at-5p, hsa-miR-374a-3p, hsa-miR-639, hsa-miR-4720-5p, hsa-miR-8066,
hsa-miR-4282, hsa-miR-6846-5p, hsa-miR-423-5p, hsa-miR-124-3p, hsa-miR-1288-5p, hsa-miR-622, hsa-miR-4768-3p, hsa-miR-1283, hsa-miR-155-5p, hsa-miR-3682-5p, hsa-miR-5192, hsa-miR-4279, hsa-miR-7110-5p, hsa-miR-548am-5p, hsa-miR-153-3p, hsa-miR-124-5p, hsa-miR-520a-3p, hsa-miR-4487, hsa-miR-6722-3p, hsa-miR-3192-5p, hsa-miR-204-5p, hsa-miR-6784-5p, hsa-miR-320a-3p, hsa-miR-2117, hsa-miR-485-5p,
hsa-miR-6783-5p, hsa-miR-6780b-5p, hsa-miR-4469, hsa-miR-7-5p, hsa-miR-1324, hsa-miR-2113, hsa-miR-3617-3p, hsa-miR-6852-5p, hsa-miR-519d-3p, hsa-miR-1281, hsa-miR-582-5p, hsa-miR-30c-2-3p, hsa-miR-593-3p, hsa-miR-6748-3p, hsa-miR-6132, hsa-miR-3150b-3p, hsa-miR-6077, hsa-miR-1914-3p, hsa-miR-34a-3p, hsa-miR-495-3p, hsa-miR-4474-5p, hsa-miR-3160-3p, hsa-miR-5688, hsa-miR-7152-3p, hsa-miR-5706,
hsa-miR-548ab, hsa-miR-548aa, hsa-miR-30d-5p, hsa-miR-4635, hsa-miR-548az-5p, hsa-miR-4452, hsa-miR-6715b-3p, hsa-miR-483-3p, hsa-miR-4260, hsa-miR-296-5p, hsa-miR-1307-3p, hsa-miR-4430, hsa-miR-6165, hsa-miR-513b-5p, hsa-miR-181c-5p, hsa-miR-6805-5p, hsa-miR-1226-3p, hsa-miR-383-5p, hsa-miR-6839-5p, hsa-miR-4761-3p, hsa-miR-6752-5p, hsa-miR-6734-5p, hsa-miR-24-2-5p, hsa-miR-3158-5p, hsa-miR-5587-5p,
hsa-miR-6828-3p, hsa-miR-7703, hsa-miR-1537-5p, hsa-miR-1251-3p, hsa-miR-548ar-5p, hsa-miR-483-5p, hsa-miR-6825-5p, hsa-miR-374a-5p, hsa-miR-4510, hsa-miR-3691-3p, hsa-miR-6782-5p, hsa-miR-23a-3p, hsa-miR-4473, hsa-miR-650, hsa-miR-130b-3p, hsa-miR-487a-3p, hsa-miR-195-5p, hsa-miR-6887-5p, hsa-miR-520c-3p, hsa-miR-18a-5p, hsa-miR-6797-5p, hsa-miR-520f-3p, hsa-miR-1178-5p, hsa-miR-210-3p, hsa-miR-1200,
hsa-miR-4311, hsa-miR-616-5p, hsa-miR-181a-3p, hsa-miR-3156-3p, hsa-miR-3129-5p, hsa-miR-22-3p, hsa-miR-518c-5p, hsa-miR-6765-3p, hsa-miR-3689a-3p, hsa-miR-23c, hsa-miR-634, hsa-miR-887-5p, hsa-miR-3617-5p, hsa-miR-6516-5p, hsa-miR-1273h-5p, hsa-miR-4755-3p, hsa-miR-3175, hsa-miR-6895-3p, hsa-miR-6783-3p, hsa-miR-4722-3p, hsa-miR-3913-3p, hsa-miR-4306, hsa-miR-519e-5p, hsa-miR-6836-5p, hsa-miR-129-5p,
hsa-miR-5692a, hsa-miR-490-3p, hsa-miR-10a-5p, hsa-miR-4465, hsa-miR-374c-5p, hsa-miR-215-5p, hsa-miR-411-5p, hsa-miR-3942-3p, hsa-miR-6836-3p, hsa-miR-515-5p, hsa-miR-145-3p, hsa-miR-544a, hsa-miR-6799-5p, hsa-miR-3148, hsa-miR-3152-5p, hsa-miR-19a-5p, hsa-miR-619-5p, hsa-miR-548z, hsa-miR-17-5p, hsa-miR-5787, hsa-miR-34c-3p, hsa-miR-224-5p, hsa-miR-3616-3p, hsa-miR-1205, hsa-miR-3622a-3p,
hsa-miR-509-3p, hsa-miR-586, hsa-miR-548d-3p, hsa-miR-7853-5p, hsa-miR-105-5p, hsa-miR-7162-5p, hsa-miR-4326, hsa-miR-15b-5p, hsa-miR-5089-5p, hsa-miR-6735-5p, hsa-miR-6879-3p, hsa-miR-4718, hsa-miR-28-5p, hsa-miR-548au-5p, hsa-miR-5092, hsa-miR-513c-3p, hsa-miR-8073, hsa-miR-199a-3p, hsa-miR-3612, hsa-miR-1304-3p, hsa-miR-93-5p, hsa-miR-6771-3p, hsa-miR-6880-5p, hsa-miR-1266-3p, hsa-miR-591,
hsa-miR-6868-3p, hsa-miR-6774-5p, hsa-miR-4709-3p, hsa-miR-454-3p, hsa-miR-5703, hsa-miR-548ae-5p, hsa-miR-5582-3p, hsa-miR-574-3p, hsa-miR-4268, hsa-miR-3619-3p, hsa-miR-32-5p, hsa-miR-6831-5p, hsa-miR-554, hsa-miR-6785-5p, hsa-miR-30c-1-3p, hsa-miR-2110, hsa-miR-4293, hsa-miR-4723-3p, hsa-miR-5006-5p, hsa-miR-6842-5p, hsa-miR-6834-5p, hsa-miR-570-3p, hsa-miR-6500-3p, hsa-miR-576-5p, hsa-miR-633,
hsa-miR-16-1-3p, hsa-miR-181b-5p, hsa-miR-6818-3p, hsa-miR-4651, hsa-miR-615-3p, hsa-miR-106a-5p, hsa-miR-3150a-3p, hsa-miR-6756-3p, hsa-miR-4499, hsa-miR-4441, hsa-miR-550b-3p, hsa-miR-4325, hsa-miR-2682-3p, hsa-miR-6882-3p, hsa-miR-548bb-3p, hsa-miR-424-5p, hsa-miR-142-3p, hsa-miR-92a-3p, hsa-miR-6780a-5p, hsa-miR-548ay-5p, hsa-miR-1304-5p, hsa-miR-130a-5p, hsa-miR-19b-1-5p, hsa-miR-4742-3p, hsa-miR-25-3p,
hsa-miR-133b, hsa-miR-1-3p, hsa-miR-6867-5p, hsa-miR-190a-5p, hsa-miR-1237-3p, hsa-miR-4749-5p, hsa-miR-455-3p, hsa-miR-6857-5p, hsa-miR-218-5p, hsa-miR-1297, hsa-miR-4516, hsa-miR-6732-5p, hsa-miR-6749-3p, hsa-miR-548o-5p, hsa-miR-448, hsa-miR-19b-2-5p, hsa-miR-548aq-5p, hsa-miR-330-3p, hsa-miR-1305, hsa-miR-144-3p, hsa-miR-1260b, hsa-miR-5581-3p, hsa-miR-339-5p, hsa-miR-4681, hsa-miR-450a-2-3p,
hsa-miR-217-5p, hsa-miR-4772-3p, hsa-miR-6892-3p, hsa-miR-652-3p, hsa-miR-659-3p, hsa-miR-7844-5p, hsa-miR-431-5p, hsa-miR-885-5p, hsa-miR-99a-5p, hsa-miR-4775, hsa-miR-627-5p, hsa-miR-7847-3p, hsa-miR-3127-3p, hsa-miR-600, hsa-let-7d-5p, hsa-miR-372-5p, hsa-miR-106a-3p, hsa-miR-937-5p, hsa-miR-6844, hsa-miR-373-5p
